Organism: Homo sapiens
Source: miEAA, NPInter mature

microRNAs (79):
- hsa-miR-526b-3p
- hsa-miR-372-3p
- hsa-miR-3163
- hsa-miR-152-3p
- hsa-miR-454-3p
- hsa-miR-301a-3p
- hsa-miR-92a-1-5p
- hsa-miR-16-1-3p
- hsa-miR-3666
- hsa-miR-373-3p
- hsa-miR-7-2-3p
- hsa-miR-30e-3p
- hsa-miR-561-3p
- hsa-miR-520f-3p
- hsa-miR-520c-3p
- hsa-miR-668-3p
- hsa-miR-15a-3p
- hsa-miR-4295
- hsa-miR-195-3p
- hsa-miR-302b-3p
- hsa-miR-497-3p
- hsa-miR-92b-3p
- hsa-miR-25-3p
- hsa-miR-3120-3p
- hsa-miR-520a-3p
- hsa-miR-495-3p
- hsa-miR-367-3p
- hsa-miR-20a-3p
- hsa-miR-412-3p
- hsa-miR-519d-3p
- hsa-miR-7-1-3p
- hsa-miR-148b-3p
- hsa-miR-520b-3p
- hsa-miR-548d-3p
- hsa-miR-2114-3p
- hsa-miR-302e
- hsa-miR-106b-3p
- hsa-miR-548c-3p
- hsa-miR-20b-3p
- hsa-miR-17-3p
- hsa-miR-548j-5p
- hsa-miR-424-3p
- hsa-miR-106a-3p
- hsa-miR-130b-3p
- hsa-miR-548h-5p
- hsa-miR-302c-3p
- hsa-miR-603
- hsa-miR-2115-3p
- hsa-miR-28-3p
- hsa-miR-93-3p
- hsa-miR-301b-3p
- hsa-miR-636
- hsa-miR-302a-3p
- hsa-miR-363-3p
- hsa-miR-512-3p
- hsa-miR-302d-3p
- hsa-miR-548a-5p
- hsa-miR-520e-3p
- hsa-miR-6838-5p
- hsa-miR-520d-3p
- hsa-miR-148a-3p
- hsa-miR-130a-3p
- hsa-miR-583
- hsa-miR-548b-3p
- hsa-miR-142-3p
- hsa-miR-888-3p
- hsa-miR-377-3p
- hsa-miR-612
- hsa-miR-578
- hsa-miR-559
- hsa-miR-203a-3p
- hsa-miR-499a-3p
- hsa-miR-548w
- hsa-miR-503-5p
- hsa-miR-9-3p
- hsa-miR-15b-3p
- hsa-miR-32-3p
- hsa-miR-548i
- hsa-miR-1283

microRNA set: SIK1
